# increased duration of protein localization to mitotic spindle

Organism: Schizosaccharomyces pombe
Source: PomBase single-locus phenotype annotations

A cell phenotype observed in the vegetative growth phase of the life cycle in which one or more proteins is localized to the mitotic spindle for a longer time than normal.

Genes whose perturbation gives this phenotype (1):
- dam1 (DASH complex subunit Dam1): dam1delta (deletion, microscopy) PMID:16079915

Identifier: FYPO:0004023
Synonyms: increased duration of protein localisation to mitotic spindle; increased duration of protein localization to spindle during vegetative growth; prolonged protein localization to mitotic spindle
Parent terms: is a abnormal protein localization to mitotic spindle
